Organism: Danio rerio
Source: Alliance of Genome Resources disease annotations
Evidence codes: IEA electronic annotation

Associated genes (12):
- gpr88 (G protein-coupled receptor 88): implicated via orthology, IEA based on GPR88 (Hsa)
- mhc2d8.45b1 (major histocompatibility complex class II d8.45b1): implicated via orthology, IEA based on HLA-DQB1 (Hsa), HLA-DRB1 (Hsa)
- mhc2daa (major histocompatibility complex class II DAA gene): implicated via orthology, IEA based on HLA-DQA1 (Hsa)
- mhc2dab (major histocompatibility complex class II DAB gene): implicated via orthology, IEA based on HLA-DQB1 (Hsa), HLA-DRB1 (Hsa)
- mhc2dbb (major histocompatibility complex class II DBB gene): implicated via orthology, IEA based on HLA-DQB1 (Hsa), HLA-DRB1 (Hsa)
- mhc2dcb (major histocompatibility complex class II DCB gene): implicated via orthology, IEA based on HLA-DQB1 (Hsa), HLA-DRB1 (Hsa)
- mhc2dga (major histocompatibility complex class II DGA gene): implicated via orthology, IEA based on HLA-DQA1 (Hsa)
- mhc2dgb (major histocompatibility complex class II DGB gene): implicated via orthology, IEA based on HLA-DQB1 (Hsa), HLA-DRB1 (Hsa)
- nkx2-1 (NK2 homeobox 1): implicated via orthology, IEA based on NKX2-1 (Hsa)
- si:busm1-194e12.8 (si:busm1-194e12.8): implicated via orthology, IEA based on HLA-DQA1 (Hsa)
- vps13a (vacuolar protein sorting 13 homolog A): implicated via orthology, IEA based on VPS13A (Hsa)
- zgc:123107 (zgc:123107): implicated via orthology, IEA based on HLA-DQA1 (Hsa)

Further genes annotated to more specific terms (176):
abat, ache, agtr1a, agtr1b, apoa4a, apoa4b.1, apoa4b.2, apoa4b.3, atf1, atf2, baxa, bcl2a, bdnf, capn1, capn1a, capn1b, capn2a, capn2b, capn2l, capn3a, capn8, capn9, casp3a, casp3b, casp8,
casp9, cat, cnr2, creb1a, creb1b, crebbpa, crebbpb, cremb, ctsh, cycsa, cycsb, dnajb12a, dnajb14, dnajb1a, dnajb1b, dnajb4, dnajb5, dnajc18, drd1b, dusp1, e2f1, eif2ak2, elk1, f2, fas,
faslg, fkbp11, fkbp2, foxp1a, foxp1b, git1, gja1a, gja1b, glula, glulb, gpx1a, gpx1b, gpx3, grik2, grin2aa, grin2ab, grin2ba, grin2bb, gsr, gss, haao, hap1, hnmt, hpca, hsc70,
hsf1, hspa1b, hspa4a, hspa4b, hspa4l, hspa8, htt, igf1, il6, il6r, itpr1a, itpr1b, jph3a, jph3b, kcnma1a, kcnma1b, kdm5c, lcp1, lepa, m17, map2, map3k5, mbpb, mfn1a, mfn1b,
mfn2, mmp9, mt-co2, mt-nd3, mtnr1aa, mtnr1ab, mtnr1al, ncor1, nfe2l2a, ngfra, ngfrb, nog1, nog3, npy, npy2r, npy2rl, nrf1, opa3, optn, pacsin1a, pacsin1b, pacsin3, parp1, pcp4a, pcp4b,
pde9aa, pde9ac, pls1, pls3, pnkd, polg2, pparda, ppardb, ppargc1a, ppp1r9a, prkaa1, prkn, prnpa, psmb9a, psmb9b, ptgs2a, ptgs2b, rrs1, setdb1a, setdb1b, si:ch211-51c14.1, sin3aa, sin3ab, sirt1, slc18a3a,
slc18a3b, slc1a2a, slc1a2b, srsf6a, srsf6b, syne3, tbp, tfam, timp2a, timp2b, trip10a, trip10b, ucp2, vdac1, vdac2, vdac3, vps13c, wipi1, wipi2, xk, ybx1, zdhhc13, zdhhc17, zgc:153993, zgc:56235,
zgc:91999

Disease: choreatic disease
A movement disease characterized by brief, semi-directed, irregular movements that not repetitive or rhythmic, but appear to flow from one muscle to the next.
Identifier: DOID:12859
Synonyms: BCH; benign hereditary chorea; benign hereditary choreas; BHC; Chorea; Chorea Disorder
Parent terms: is a movement disease; is a Dyskinesias
Child terms with annotated genes: neuroacanthocytosis (3); paroxysmal nonkinesigenic dyskinesia 3 (2); mitochondrial DNA depletion syndrome 16B (1); paroxysmal nonkinesigenic dyskinesia 1 (1); Huntington's disease-like 2 (2); 3-methylglutaconic aciduria type 3 (1); Huntington's disease (167)
